transcription factor TFIIIC complex
Rattus norvegicus, Gene Ontology annotations

A heterotrimeric transcription factor complex that is involved in regulating transcription from RNA polymerase III (Pol III) promoters. TFIIIC contains three conserved subunits that associate with the proximal Pol III promoter element, and additional subunits that associate with sequence elements downstream of the promoter and are more diverged among species. It also functions as a boundary element to partition genome content into distinct domains outside Pol III promoter regions.

Identifier: GO:0000127
Parent terms: is a RNA polymerase III transcription regulator complex
Aspect: cellular component
Evidence codes: IBA biological aspect of ancestor; IEA electronic annotation; ISO sequence orthology

Genes annotated directly (6):
- Gtf3c4 (general transcription factor IIIC subunit 4): part of, IEA; IBA; ISO
- Gtf3c3 (general transcription factor IIIC subunit 3): part of, IBA; IEA; ISO
- Gtf3c6 (general transcription factor 3C subunit 6): part of, IBA; IEA; ISO
- Gtf3c2 (general transcription factor IIIC subunit 2): part of, IBA; ISO
- Gtf3c1 (general transcription factor IIIC subunit 1): part of, IEA; IBA; ISO
- Gtf3c5 (general transcription factor IIIC subunit 5): part of, IEA; ISO
